Transcription factor: Xbp1 (X-box binding protein 1) (part 1 of 2)
Species: Mus musculus
Database: TFLink, small- and large-scale evidence

Targets (7087):
1110004F10Rik, 1600014C23Rik, 1700056E22Rik, 1700064H15Rik, 1810024B03Rik, 1810049J17Rik, 1810062G17Rik, 2010109A12Rik, 2010315B03Rik, 2210016L21Rik, 2310022A10Rik, 2310033P09Rik, 2310057M21Rik, 2610008E11Rik, 2610021A01Rik, 2610318N02Rik, 2700049A03Rik, 2810408A11Rik, 3110070M22Rik, 3300002I08Rik, 4833439L19Rik, 4921504E06Rik, 4930523C07Rik, 4930524J08Rik, 4933406P04Rik,
4933424G06Rik, 4933430I17Rik, 6430548M08Rik, 6430550D23Rik, 9430015G10Rik, 9530068E07Rik, A1bg, A330017A19Rik, A730061H03Rik, A830005F24Rik, A930002H24Rik, AA474408, Aaas, Aacs, Aadac, Aadat, Aagab, Aamp, Aars1, Aarsd1, Aasdh, Aasdhppt, Aass, Aatf, Aatk,
Abat, Abca1, Abca6, Abca7, Abca8b, Abcb1a, Abcb6, Abcb8, Abcc10, Abcc2, Abcd1, Abce1, Abcf1, Abcf2, Abcf3, Abcg5, Abhd10, Abhd11, Abhd12, Abhd14a, Abhd14b, Abhd15, Abhd16a, Abhd17a, Abhd17b,
Abhd17c, Abhd18, Abhd2, Abhd4, Abitram, Abl1, Abl2, Ablim1, Ablim2, Abraxas1, Abt1, Abtb1, Abtb2, Acaa2, Acacb, Acad11, Acad12, Acad8, Acad9, Acadm, Acads, Acadvl, Acap2, Acap3, Acat1,
Acat2, Acat3, Acbd3, Acbd5, Acd, Acer3, Acly, Acmsd, Acnat2, Aco1, Aco2, Acot11, Acot13, Acot4, Acot5, Acot6, Acot8, Acox1, Acox2, Acox3, Acp5, Acsf2, Acsl1, Acsl3, Acsm1,
Acsm3, Acsm5, Acss3, Actg1, Actn1, Actn3, Actn4, Actr1b, Actr2, Actr3, Actr3b, Actr5, Actr6, Acy1, Acyp1, Adam10, Adam17, Adam9, Adamts1, Adamts6, Adar, Adarb1, Adat1, Adat2, Adat3,
Adck1, Adck2, Adck5, Adcy10, Adcy8, Add1, Add3, Adgrg2, Adgrl2, Adgrv1, Adh1, Adh4, Adh5, Adh7, Adhfe1, Adipor1, Adipor2, Adnp, Adnp2, Ado, Adora1, Adpgk, Adprhl1, Adprm, Adprs,
Adra1a, Adrb2, Adrm1, Adsl, Adss1, Aen, Afap1, Afdn, Aff1, Aff4, Afg1l, Afg2a, Afg3l1, Afg3l2, Aftph, Aga, Agbl5, Agfg2, Aggf1, Agl, Agmo, Ago3, Agpat1, Agpat3, Agpat5,
Agps, Agrn, Agrp, Agt, Agtpbp1, Agtrap, Agxt, Ahctf1, Ahcyl1, Ahcyl2, Ahdc1, Ahi1, Ahsa1, Ahsg, AI987944, Aida, Aifm1, Aig1, Aimp1, Aimp2, Aip, Airim, Ak5, Ak6, Ak9,
Akap1, Akap10, Akap11, Akap13, Akap8, Akap8l, Akip1, Akr1a1, Akr1b1, Akr1c12, Akr1c13, Akr1c14, Akr1c19, Akr1d1, Akr7a5, Akt1s1, Akt2, Aktip, Alad, Albfm1, Alcam, Aldh16a1, Aldh18a1, Aldh1l1, Aldh1l2,
Aldh2, Aldh3a2, Aldh3b1, Aldh4a1, Aldh6a1, Aldh7a1, Aldh9a1, Aldoa, Aldoc, Alg1, Alg11, Alg12, Alg14, Alg2, Alg3, Alg6, Alg8, Alg9, Alkbh3, Alkbh4, Alkbh5, Alkbh6, Alkbh7, Aloxe3, Alpl,
Als2, Alyref, Alyref2, Ambp, Amd1, Amdhd1, Amdhd2, Amhr2, Ammecr1l, Amn, Amotl2, Ampd2, Amy1, Amz2, Anapc10, Anapc11, Anapc13, Anapc15, Anapc16, Anapc2, Anapc5, Ang, Angel2, Angptl4, Ank2,
Ank3, Ankhd1, Ankle1, Ankle2, Ankmy1, Ankra2, Ankrd10, Ankrd12, Ankrd13a, Ankrd13c, Ankrd16, Ankrd24, Ankrd27, Ankrd37, Ankrd42, Ankrd50, Ankrd54, Ankrd55, Ankrd9, Anks1, Anks3, Anks4b, Anln, Ano10, Anp32e,
Antxr2, Anxa4, Anxa5, Anxa6, Aox1, Aox3, Ap1ar, Ap1b1, Ap1g1, Ap1m1, Ap1s2, Ap2a1, Ap2a2, Ap2b1, Ap2m1, Ap2s1, Ap3b1, Ap3d1, Ap3m1, Ap3m2, Ap3s1, Ap3s2, Ap4e1, Ap4m1, Ap5b1,
Ap5s1, Ap5z1, Apaf1, Apba1, Apba3, Apbb3, Apc, Apcs, Apex1, Aph1a, Aph1b, Api5, Apip, Aplf, Aplp2, Apmap, Apoa2, Apoa5, Apoc1, Apoc2, Apoc3, Apoc4, Apoe, Apon, Apoo,
App, Appbp2, Appl1, Appl2, Aprt, Aptx, Aqp8, Aqp9, Arap1, Arb2a, Arcn1, Areg, Arel1, Arf1, Arf2, Arf3, Arf4, Arf5, Arf6, Arfgap1, Arfgap2, Arfgef2, Arfgef3, Arfip1, Arfip2,
Arfrp1, Arg1, Arglu1, Arhgap1, Arhgap11a, Arhgap12, Arhgap17, Arhgap18, Arhgap19, Arhgap21, Arhgap23, Arhgap26, Arhgap28, Arhgap29, Arhgap35, Arhgap45, Arhgdia, Arhgef1, Arhgef10, Arhgef12, Arhgef2, Arhgef26, Arhgef7, Arhgef9, Arid1a,
Arid1b, Arid2, Arid4a, Arid4b, Arih1, Arih2, Ark2n, Arl1, Arl13b, Arl14ep, Arl15, Arl16, Arl2, Arl3, Arl4a, Arl4c, Arl4d, Arl5b, Arl6ip1, Arl6ip5, Arl6ip6, Arl8a, Arl8b, Armc1, Armc6,
Armc8, Armc9, Armcx1, Armcx2, Armcx3, Armcx5, Armcx6, Armh1, Arnt, Arpc1a, Arpc2, Arpc3, Arpc5, Arpc5l, Arpin, Arrb2, Arrdc1, Arrdc2, Arrdc4, Arsa, Arsg, Arsk, Art5, Asah1, Asap1,
Asap3, Asb1, Asb15, Asb3, Asb7, Asb8, Ascc1, Ascc3, Asf1b, Asgr2, Ash1l, Ash2l, Asl, Asns, Aspa, Aspdh, Asph, Aspm, Aspscr1, Ass1, Aste1, Asxl2, Atad2, Atad2b, Atad5,
Atat1, Atf1, Atf2, Atf3, Atf4, Atf5, Atf6, Atf6b, Atf7, Atf7ip, Atg10, Atg12, Atg13, Atg14, Atg16l1, Atg2a, Atg2b, Atg3, Atg5, Atg9a, Atg9b, Atic, Atl2, Atl3, Atm,
Atn1, Atosa, Atosb, Atox1, Atp13a1, Atp1a1, Atp1b1, Atp1b3, Atp23, Atp2a2, Atp2b1, Atp2c2, Atp5f1a, Atp5f1b, Atp5f1d, Atp5f1e, Atp5if1, Atp5mc1, Atp5mc2, Atp5mc3, Atp5mk, Atp5pb, Atp5pd, Atp5pf, Atp5po,
Atp6ap1, Atp6ap2, Atp6v0a2, Atp6v0a4, Atp6v0b, Atp6v0c, Atp6v0d1, Atp6v0e, Atp6v1a, Atp6v1b2, Atp6v1c1, Atp6v1d, Atp6v1f, Atp6v1g1, Atp6v1g2, Atp6v1h, Atp7a, Atp7b, Atp8b1, Atp8b2, Atp9a, Atp9b, Atpaf1, Atpaf2, Atraid,
Atrip, Atrx, Atxn1l, Atxn2, Atxn2l, Atxn3, Atxn7l1, Atxn7l3, AU040320, Aunip, Aup1, Aurka, Aurkb, Avl9, Avpi1, AW146154, Axin1, Axin2, AY074887, Azi2, Azin1, B230307C23Rik, B2m, B3galnt2, B3galt6,
B3gat3, B4galt3, B4galt5, B4galt7, B9d1, B9d2, Baat, Bacc1, Bach1, Bach2, Bag1, Bag5, Bag6, Bahcc1, Baiap2l1, Bambi, Banf1, Banp, Bap1, Bard1, Batf, Batf2, Bax, Baz1b, Baz2b,
Bbox1, Bbs5, Bbs7, Bbs9, Bbx, BC024978, BC025920, BC029722, BC049762, BC051142, Bcap31, Bcar3, Bcas2, Bcas3, Bccip, Bckdha, Bcl10, Bcl2l13, Bcl2l14, Bcl6, Bcl7b, Bcl7c, Bcl9, Bclaf1, Bcr,
Bcs1l, Bdh1, Bdh2, Bdp1, Becn1, Bend3, Bet1, Bet1l, Bhlha15, Bhlhe40, Bhlhe41, Bhmt2, Bicd2, Bicdl1, Bid, Bin3, Birc2, Birc5, Birc6, Bivm, Blcap, Blm, Blmh, Blnk, Bloc1s1,
Bloc1s3, Bloc1s4, Bloc1s5, Blvrb, Blzf1, Bmal1, Bmal2, Bmf, Bmp2k, Bmpr2, Bnip1, Bnip2, Bnip3, Bnip3l, Bod1, Bod1l, Bok, Bola1, Bola2, Bop1, Borcs5, Borcs6, Borcs7, Borcs8, Bpgm,
Bpnt1, Bptf, Braf, Brat1, Brca1, Brca2, Brd10, Brd2, Brd4, Brd8, Brf1, Bri3, Brip1, Brix1, Brk1, Brme1, Brms1, Brms1l, Brox, Brpf1, Brpf3, Brwd1, Bsdc1, Bsg, Bst2,
Btaf1, Btbd10, Btbd19, Btbd7, Btbd8, Btbd9, Btf3l4, Btg1, Btg2, Btg3, Btrc, Bub1, Bub1b, Bud23, Bud31, Bysl, C1d, C1galt1, C1qbp, C1qtnf1, C1qtnf2, C2, C2cd2l, C2cd3, C2cd4a,
C2cd5, C3, C4b, C4bp, C6, Ca11, Ca14, Ca5a, Caap1, Cab39l, Cabcoco1, Cabin1, Cables2, Cabp1, Cabyr, Cacfd1, Cacnb4, Cacul1, Cacybp, Cad, Cadps2, Cage1, Calcoco1, Calhm6, Calm1,
Calm2, Calm3, Calr, Calr3, Calu, Camk1d, Camk2d, Camkmt, Caml, Camsap1, Camsap2, Camsap3, Camta1, Cand1, Cant1, Canx, Cap1, Capn10, Capn15, Capn5, Caprin1, Capzb, Card19, Carf, Carhsp1,
Carm1, Carnmt1, Cars2, Casc3, Casd1, Cask, Casp7, Casp8ap2, Casp9, Castor1, Castor2, Casz1, Cat, Catsper2, Catspere2, Cbarp, Cbfa2t2, Cblb, Cbln1, Cbln3, Cbr1, Cbr3, Cbs, Cbx4, Cbx5,
Cbx8, Cby1, Cc2d1a, Cc2d1b, Ccar1, Ccar2, Ccbe1, Ccdc107, Ccdc117, Ccdc124, Ccdc126, Ccdc127, Ccdc134, Ccdc138, Ccdc146, Ccdc149, Ccdc15, Ccdc150, Ccdc157, Ccdc159, Ccdc162, Ccdc163, Ccdc167, Ccdc169, Ccdc174,
Ccdc18, Ccdc180, Ccdc186, Ccdc191, Ccdc192, Ccdc25, Ccdc28a, Ccdc38, Ccdc40, Ccdc43, Ccdc47, Ccdc50, Ccdc51, Ccdc57, Ccdc59, Ccdc61, Ccdc62, Ccdc71, Ccdc73, Ccdc77, Ccdc85b, Ccdc85c, Ccdc86, Ccdc87, Ccdc89,
Ccdc9, Ccdc90b, Ccdc91, Ccdc97, Cchcr1, Cck, Ccm2, Ccn1, Ccna2, Ccnb2, Ccnd3, Ccne1, Ccne2, Ccng1, Ccng2, Ccnh, Ccni, Ccnk, Ccnl1, Ccnl2, Ccno, Ccnt1, Ccnt2, Ccnyl1, Ccp110,
Ccr5, Ccs, Ccsap, Ccser2, Cct2, Cct3, Cct4, Cct7, Cd14, Cd160, Cd164, Cd1d1, Cd2ap, Cd2bp2, Cd302, Cd46, Cd59a, Cd63, Cd68, Cd82, Cda, Cdadc1, Cdan1, Cdc20, Cdc25a,
Cdc25c, Cdc26, Cdc34, Cdc37, Cdc37l1, Cdc40, Cdc42, Cdc42bpa, Cdc45, Cdc50a, Cdc5l, Cdc6, Cdca2, Cdca3, Cdca4, Cdca5, Cdca8, Cdhr5, Cdip1, Cdipt, Cdiptos, Cdk11b, Cdk12, Cdk14, Cdk16,
Cdk18, Cdk19, Cdk2, Cdk20, Cdk2ap2, Cdk4, Cdk5, Cdk5r2, Cdk5rap2, Cdk5rap3, Cdk7, Cdk8, Cdk9, Cdkl2, Cdkl4, Cdkl5, Cdkn1b, Cdkn2d, Cdkn3, Cdnf, Cdr2, Cds2, Cdt1, Cdv3, Ceacam1,
Cebpa, Cebpd, Cebpg, Cebpzos, Cecr2, Celsr3, Cenatac, Cenpa, Cenpc1, Cenpe, Cenpi, Cenpk, Cenpl, Cenpo, Cenpp, Cenpt, Cenpu, Cenpw, Cenpx, Cep104, Cep112, Cep120, Cep128, Cep131, Cep162,
Cep164, Cep19, Cep192, Cep20, Cep250, Cep290, Cep295, Cep350, Cep41, Cep44, Cep57, Cep57l1, Cep63, Cep76, Cep78, Cep83, Cep85, Cep89, Cep95, Cep97, Cers2, Cers6, Cert1, Ces1b, Ces1d,
Ces2a, Ces2g, Cetn2, Cetn3, Cfap119, Cfap126, Cfap184, Cfap20, Cfap210, Cfap251, Cfap298, Cfap36, Cfap53, Cfap54, Cfap57, Cfap97, Cfap97d1, Cfb, Cfdp1, Cfh, Cfhr2, Cfi, Cfl2, Cflar, Cggbp1,
Cgref1, Cgrrf1, Chac1, Chac2, Chaf1a, Chaf1b, Chchd1, Chchd2l2, Chchd3, Chchd4, Chchd5, Chchd6, Chchd7, Chd1, Chd1l, Chd2, Chd4, Chd6, Chd7, Chd8, Chdh, Chek1, Chek2, Cherp, Chic1,
Chid1, Chit1, Chka, Chkb, Chm, Chmp2b, Chmp3, Chmp4b, Chmp5, Chmp7, Chn2, Chordc1, Chp1, Chpf, Chpt1, Chrna2, Chrna4, Chrna7, Chst12, Chsy1, Chtf18, Chtf8, Chtop, Ciao1, Ciao2a,
Ciao2b, Ciao3, Ciapin1, Ciart, Cib1, Cic, Cideb, Cidec, Cilk1, Cinp, Cipc, Cirbp, Cirsr, Cisd1, Cisd2, Cisd3, Cish, Cited2, Cited4, Ciz1, Ckap2, Ckap5, Cks1b, Cks2, Clasp1,
Clasrp, Clba1, Clcc1, Clcf1, Clcn2, Clcn3, Clcn4, Clcn5, Clcn6, Clcn7, Cldn14, Cldn3, Cldnd1, Clec2h, Clint1, Clk1, Clk4, Clmp, Cln3, Cln5, Cln8, Clns1a, Clpb, Clpp, Clptm1,
Clptm1l, Clstn3, Clta, Cltb, Cltc, Clu, Cluh, Clybl, Cmah, Cmc1, Cmc2, Cmc4, Cmip, Cmss1, Cmtm1, Cmtm6, Cmtm8, Cmtr1, Cmtr2, Cnbd2, Cndp2, Cnih4, Cnksr1, Cnksr3, Cnn3,
Cnnm2, Cnnm3, Cnot1, Cnot10, Cnot12, Cnot2, Cnot3, Cnot4, Cnot6, Cnot7, Cnot8, Cnot9, Cnppd1, Cnpy2, Cnpy3, Cnpy4, Cnst, Cntd1, Cntrl, Cntrob, Coa3, Coa4, Coa5, Coa7, Coa8,
Cog3, Cog5, Cog6, Cog7, Cog8, Col15a1, Col18a1, Colgalt1, Commd1, Commd10, Commd3, Commd4, Commd6, Commd8, Commd9, Comt, Comtd1, Copa, Copb1, Copb2, Cope, Copg1, Coprs, Cops2, Cops4,
Cops5, Cops7a, Cops7b, Cops8, Copz1, Coq10b, Coq4, Coq5, Coq6, Coq8a, Coq8b, Coq9, Coro1a, Coro1b, Coro2a, Coro2b, Coro6, Coro7, Cox14, Cox16, Cox17, Cox18, Cox19, Cox20, Cox5a,
Cox5b, Cox5b-ps, Cox6b1, Cox7a1, Cox7a2l, Cox8a, Coxfa4, Coxfa4l3, Cp, Cpb2, Cpeb2, Cpeb3, Cplane1, Cpm, Cpne1, Cpne8, Cps1, Cpsf1, Cpsf2, Cpsf6, Cpt2, Cptp, Cramp1, Crat, Crb3,
Crcp, Creb1, Creb3, Creb3l1, Creb3l2, Creb3l3, Creb5, Crebl2, Crebrf, Crebzf, Creg1, Creld1, Creld2, Crem, Cript, Crk, Crkl, Crlf1, Crls1, Crocc, Crp, Crtc1, Crtc2, Cry1, Cry2,
Crybb3, Crybg1, Cryzl1, Csad, Csde1, Cse1l, Csf1, Csnk1d, Csnk1g1, Csnk1g2, Csnk1g3, Csnk2a1, Csnk2b, Cspp1, Csrp1, Csrp2, Csrp3, Cstb, Cstf1, Cstf2t, Cstf3, Ctbp2, Ctbs, Ctc1, Ctdnep1,
Ctdp1, Ctdsp1, Ctdsp2, Cth, Ctif, Ctnna1, Ctnnb1, Ctnnbip1, Ctnnbl1, Ctnnd1, Ctns, Ctr9, Ctsa, Ctsb, Ctsc, Ctsd, Ctse, Ctsl, Cttn, Ctu1, Ctu2, Ctxn1, Cuedc1, Cul2, Cul3,
Cul4a, Cul4b, Cul5, Cul7, Cuta, Cwc15, Cwc22, Cwc25, Cwf19l1, Cwf19l2, Cxcl1, Cxcl10, Cxcl12, Cxcl16, Cxcl5, Cxcl9, Cxxc1, Cyb561, Cyb561d2, Cyb5a, Cyb5b, Cyb5d1, Cyb5d2, Cyb5rl, Cybc1,
Cyc1, Cycs, Cyhr1, Cyld, Cyp20a1, Cyp27a1, Cyp2a12, Cyp2b10, Cyp2c39, Cyp2c68, Cyp2c70, Cyp2d26, Cyp2d40, Cyp2d9, Cyp2e1, Cyp2j5, Cyp2j6, Cyp2r1, Cyp2u1, Cyp39a1, Cyp3a13, Cyp3a25, Cyp3a57, Cyp3a59, Cyp46a1,
Cyp4f13, Cyp4f15, Cyp4v3, Cyp51, Cyp7b1, Cyp8b1, Cyren, Cyrib, Cys1, Cystm1, Cyth1, Cyth2, Cyth3, Czib, D130043K22Rik, D16Ertd472e, D17H6S53E, D2hgdh, D3Ertd751e, D430019H16Rik, D8Ertd738e, Daam1, Dab2ip, Dact3, Dad1,
Dag1, Daglb, Dalrd3, Dap, Dap3, Dapk3, Dars2, Daxx, Dazap1, Dazap2, Dbf4, Dbi, Dbil5, Dbp, Dcaf1, Dcaf10, Dcaf11, Dcaf12, Dcaf13, Dcaf15, Dcaf17, Dcaf5, Dcaf6, Dcaf7, Dcakd,
Dclre1a, Dclre1c, Dcp1a, Dcph1, Dctn1, Dctn3, Dctn4, Dcun1d1, Dcun1d3, Dcun1d4, Dcxr, Dda1, Ddb1, Ddb2, Ddhd1, Ddias, Ddit3, Ddit4, Ddo, Ddost, Ddrgk1, Ddt, Ddx1, Ddx10, Ddx11,
Ddx17, Ddx18, Ddx19a, Ddx19b, Ddx20, Ddx21, Ddx23, Ddx24, Ddx25, Ddx27, Ddx31, Ddx39a, Ddx39b, Ddx3x, Ddx3y, Ddx41, Ddx42, Ddx46, Ddx49, Ddx50, Ddx51, Ddx52, Ddx54, Ddx55, Ddx56,
Ddx59, Decr1, Dedd, Dedd2, Def8, Degs1, Dele1, Dennd10, Dennd11, Dennd1a, Dennd3, Dennd4b, Dennd4c, Dennd5a, Dennd6a, Dennd6b, Denr, Depdc1a, Depdc1b, Depdc7, Depp1, Derl1, Derl2, Derl3, Derpc,
Desi1, Desi2, Det1, Dexi, Dffa, Dffb, Dgat1, Dgat2, Dgcr6, Dgkq, Dgkz, Dglucy, Dguok, Dhcr7, Dhdds, Dhodh, Dhps, Dhrs1, Dhrs11, Dhrs4, Dhrs7b, Dhrs9, Dhtkd1, Dhx16, Dhx29,
Dhx32, Dhx33, Dhx34, Dhx35, Dhx36, Dhx38, Dhx40, Dhx58, Dhx8, Diablo, Diaph1, Diaph2, Dicer1, Dido1, Dio1, Dip2b, Dipk2a, Dis3, Dixdc1, Dkc1, Dkk4, Dlat, Dld, Dlec1, Dlg1,
Dlgap4, Dlx2, Dmac2, Dmpk, Dmtf1, Dmxl1, Dnaaf1, Dnaaf10, Dnaaf19, Dnaaf5, Dnah6, Dnai1, Dnai2, Dnai7, Dnaja2, Dnaja3, Dnaja4, Dnajb1, Dnajb11, Dnajb12, Dnajb2, Dnajb4, Dnajb5, Dnajb6, Dnajb9,
Dnajc1, Dnajc11, Dnajc13, Dnajc14, Dnajc15, Dnajc16, Dnajc17, Dnajc18, Dnajc19, Dnajc22, Dnajc24, Dnajc25, Dnajc3, Dnajc30, Dnajc4, Dnajc5, Dnajc8, Dnal4, Dnali1, Dnase2a, Dnhd1, Dnm1l, Dnm2, Dnm3, Dnmt3a,
Dnpep, Dnph1, Dnttip1, Dock4, Dock9, Dohh, Dolk, Dolpp1, Dop1b, Dot1l, Dpagt1, Dpf2, Dph1, Dph2, Dph3, Dph5, Dph6, Dpm1, Dpm2, Dpm3, Dpp7, Dpp8, Dpy19l4, Dpy30, Dpyd,
Dr1, Drc3, Drg2, Drosha, Dsg2, Dsn1, Dstn, Dstyk, Dtl, Dtnb, Dtwd1, Dtwd2, Dtx1, Dtx2, Dtx3l, Dtx4, Dtymk, Dus1l, Dus2, Dus4l, Dusp10, Dusp11, Dusp12, Dusp16, Dusp18,
Dusp19, Dusp23, Dusp28, Dusp3, Dusp4, Dusp5, Dusp7, Dusp8, Dvl2, Dxo, Dym, Dync1h1, Dync1i2, Dync1li1, Dynll2, Dynlrb1, Dynlt2b, Dynlt4, Dyrk1a, Dyrk1b, Dyrk2, Dzank1, Dzip1, E030018B13Rik, E030025P04Rik,
E030030I06Rik, E130116L18Rik, E2f1, E2f3, E2f8, E4f1, Eaf2, Eapp, Ears2, Ebag9, Ebna1bp2, Ebp, Ebpl, Ecd, Ece1, Ece2, Ech1, Echdc3, Echs1, Eci1, Eci2, Ecpas, Ecsit, Ect2, Edc4,
Edem1, Edem2, Edem3, Edf1, Edrf1, Eef1a1, Eef1akmt1, Eef1akmt3, Eef1akmt4, Eef1b2, Eef1d, Eef1g, Eef2, Eef2k, Eef2kmt, Eepd1, Efcab14, Efcab7, Efemp2, Efl1, Efna1, Efnb2, Efr3a, Efr3b, Eftud2,
Egf, Egln2, Egln3, Egr1, Egr2, Ehbp1l1, Ehd1, Ehd4, Ehhadh, Ehmt2, Eif1, Eif1a, Eif1ad, Eif1b, Eif2a, Eif2ak1, Eif2ak3, Eif2ak4, Eif2b1, Eif2b2, Eif2b4, Eif2b5, Eif2d, Eif2s1, Eif2s2,
Eif2s3x, Eif2s3y, Eif3a, Eif3b, Eif3c, Eif3d, Eif3e, Eif3f, Eif3g, Eif3h, Eif3k, Eif3m, Eif4a1, Eif4a2, Eif4a3, Eif4b, Eif4e, Eif4e2, Eif4ebp2, Eif4ebp3, Eif4enif1, Eif4g1, Eif5, Eif5a, Eif5a2,
Eif5b, Eif6, Eipr1, Elac2, Elane, Elf2, Elf3, Elk1, Elk4, Ell, Ell2, Elmo2, Elmod2, Eloa, Eloc, Elovl1, Elovl4, Elovl5, Elp1, Elp2, Elp3, Elp4, Elp5, Elp6, Emc1,
Emc10, Emc2, Emc3, Emc7, Emc8, Emc9, Emd, Eme1, Eme2, Emg1, Emilin1, Eml3, Eml4, Eml6, Emsy, En2, Enc1, Endog, Endov, Engase, Enho, Enkur, Enoph1, Enox2, Enpep,
Enpp5, Entpd1, Entpd5, Entpd6, Entpd7, Eny2, Eogt, Ep300, Ep400, Epb41, Epb41l1, Epb41l4b, Epg5, Epha2, Epha4, Ephb4, Ephx1, Epm2aip1, Epn1, Epn2, Epo, Epop, Eprs1, Eps15l1, Eral1,
Erap1, Erc1, Ercc2, Ercc5, Ercc6, Ercc6l, Ercc6l2, Ercc8, Erg28, Ergic1, Ergic2, Ergic3, Erh, Eri3, Erich1, Erlec1, Erlin2, Erln, Ern1, Ero1a, Ero1b, Erp29, Erp44, Errfi1, Esco1,
Esco2, Esd, Espl1, Esr2, Esrp2, Ess2, Esyt1, Esyt2, Etaa1, Etf1, Etfa, Etfbkmt, Etfdh, Etfrf1, Etl4, Etnk1, Etnk2, Etnppl, Ets2, Etv1, Etv4, Etv5, Etv6, Eva1a, Evi5,
Evi5l, Ewsr1, Exd1, Exd2, Exo5, Exoc1, Exoc4, Exoc7, Exoc8, Exog, Exosc1, Exosc10, Exosc2, Exosc3, Exosc4, Exosc5, Exosc7, Exosc9, Exph5, Ext1, Ext2, Extl2, Ezh1, Ezr, F10,
F11, F11r, F12, F2, F2rl1, F3, F7, F8a, F9, Fa2h, Faap24, Fabp4, Fabp5, Fadd, Fads1, Fads2, Fads6, Faf1, Faf2, Fah, Fahd1, Fahd2a, Faim, Fam107b, Fam110a,
Fam110c, Fam111a, Fam114a1, Fam117a, Fam117b, Fam120b, Fam131a, Fam149b, Fam161b, Fam162a, Fam167b, Fam168a, Fam168b, Fam169b, Fam171b, Fam174a, Fam184a, Fam185a, Fam187b, Fam193a, Fam20b, Fam216a, Fam219a, Fam219b, Fam220a,
Fam222a, Fam227a, Fam227b, Fam229b, Fam234a, Fam234b, Fam32a, Fam3a, Fam3c, Fam47e, Fam50a, Fam50b, Fam53a, Fam53b, Fam76a, Fam76b, Fam8a1, Fam90a1b, Fam91a1, Fam98a, Fam98b, Fanca, Fancc, Fancd2, Fancf,
Fanci, Fancl, Fank1, Far1, Farp1, Farp2, Farsb, Fas, Fasn, Fastk, Fastkd2, Fastkd3, Fastkd5, Fau, Fbh1, Fbl, Fbp2, Fbrsl1, Fbxl17, Fbxl19, Fbxl3, Fbxl5, Fbxl9, Fbxo10, Fbxo2,
Fbxo21, Fbxo22, Fbxo25, Fbxo30, Fbxo31, Fbxo32, Fbxo33, Fbxo34, Fbxo36, Fbxo38, Fbxo4, Fbxo42, Fbxo44, Fbxo45, Fbxo46, Fbxo48, Fbxo5, Fbxo7, Fbxo8, Fbxo9, Fbxw2, Fbxw4, Fbxw7, Fbxw8, Fbxw9,
Fcf1, Fcgrt, Fcho2, Fchsd1, Fchsd2, Fcna, Fdft1, Fdps, Fdx1, Fdx2, Fdxacb1, Fdxr, Fech, Fem1a, Fem1c, Fen1, Fermt2, Ferry3, Fetub, Fez1, Fez2, Ffar2, Fga, Fgd4, Fgd6,
Fgf1, Fgf21, Fgfr1, Fgfr2, Fgfr3, Fgfrl1, Fgg, Fggy, Fgl1, Fh1, Fhip1b, Fhip2a, Fhit, Fhl4, Ficd, Fig4, Fis1, Fitm2, Fkbp14, Fkbp15, Fkbp2, Fkbp3, Fkbp5, Fkbp7, Fkbpl,
Flad1, Flcn, Flot1, Flvcr1, Flvcr2, Flywch1, Fmc1, Fmo1, Fmo2, Fmo5, Fmr1, Fn1, Fn3k, Fnbp1l, Fnbp4, Fndc3a, Fndc3b, Fnip1, Fnip2, Focad, Fos, Fosb, Fosl2, Foxa1, Foxa3,
Foxj3, Foxk2, Foxm1, Foxn3, Foxo1, Foxo6, Foxp1, Foxp4, Foxred1, Foxred2, Fpgs, Fpgt, Frat1, Frat2, Frg1, Frg2f1, Frmd4b, Frmd5, Frs3, Fryl, Ftl1, Ftsj1, Fubp1, Fubp3, Fuca2,
Fundc1, Furin, Fuz, Fv1, Fxr2, Fyttd1, Fzd5, Fzd7, Fzr1, G2e3, G3bp1, G6pc1, G6pc3, G6pdx, Gaa, Gabarap, Gabarapl1, Gabarapl2, Gabpa, Gabpb1, Gabpb2, Gadd45a, Gadd45b, Gadd45g, Gak,
Gale, Galk1, Galk2, Galns, Galnt11, Galr3, Galt, Gan, Ganab, Ganc, Gapdh, Gar1, Garem1, Garin5a, Gars1, Gart, Gas2, Gas2l3, Gata4, Gata5, Gatad2a, Gatad2b, Gatb, Gatc, Gatd3a,
Gatm, Gba1, Gba2, Gbe1, Gbf1, Gbp10, Gbp11, Gbp6, Gbx2, Gc, Gca, Gcat, Gcc1, Gcc2, Gcdh, Gcfc2, Gchfr, Gck, Gckr, Gclm, Gcnt2, Gcnt4, Gdap2, Gdf9, Gdi1,
Gdi2, Gdpgp1, Gem, Gemin4, Gemin7, Gemin8, Get1, Get3, Get4, Gfm1, Gfm2, Gfod1, Gfpt1, Gfra1, Gfus, Gga1, Gga2, Ggact, Ggct, Ggcx, Ggnbp2, Ggps1, Ggt6, Ghitm, Ghr,
Gid4, Gid8, Gigyf2, Gimap9, Gimd1, Gin1, Ginm1, Gins1, Gins2, Gins3, Gins4, Gipc1, Git2, Gjb2, Gk, Gk5, Gla, Glb1, Glcci1, Glce, Gle1, Glg1, Glmp, Glo1, Glod4,
Glrx, Glrx2, Glrx3, Glrx5, Gls, Gls2, Glt28d2, Gltpd2, Glud1, Glul, Glyat, Glyctk, Glyr1, Gm10190, Gm10277, Gm10447, Gm10549, Gm10642, Gm10644, Gm10699, Gm10717, Gm10941, Gm11175, Gm11992, Gm12258,
Gm14325, Gm14403, Gm15446, Gm16253, Gm17324, Gm19684, Gm20390, Gm20449, Gm20458, Gm20503, Gm20517, Gm20695, Gm20715, Gm21974, Gm21981, Gm21985, Gm21992, Gm26620, Gm26920, Gm26938, Gm26965, Gm27021, Gm28036, Gm28041, Gm28044,
Gm28047, Gm28051, Gm28557, Gm28778, Gm29394, Gm29427, Gm3086, Gm3625, Gm37240, Gm42688, Gm42791, Gm42878, Gm43302, Gm43552, Gm43720, Gm43738, Gm49486, Gm49948, Gm5113, Gm527, Gm5444, Gm5475, Gm5617, Gm6034, Gm7008,
Gm8113, Gm826, Gm9776, Gm9903, Gm9949, Gmds, Gmeb1, Gmfb, Gmfg, Gmppa, Gmppb, Gmps, Gna11, Gna12, Gna13, Gnai2, Gnas, Gnat1, Gnb2, Gne, Gng5, Gnl2, Gnl3, Gnl3l, Gnmt,
Gnpat, Gnpda1, Gnpnat1, Gnptg, Gns, Golga1, Golga2, Golga3, Golga4, Golga5, Golga7, Golgb1, Golim4, Golph3, Golph3l, Golt1b, Gon4l, Gon7, Gorasp1, Gorasp2, Gosr1, Gosr2, Got1, Gpalpp1, Gpank1,
Gpat4, Gpatch11, Gpatch2, Gpatch3, Gpatch4, Gpatch8, Gpbp1, Gpbp1l1, Gpc2, Gpcpd1, Gpd1, Gpd1l, Gphn, Gphr, Gpi1, Gpkow, Gpn2, Gpn3, Gpr108, Gpr137c, Gpr146, Gpr155, Gpr176, Gpr180, Gpr19,
Gpr3, Gpr39, Gprasp1, Gprasp3, Gprc5a, Gprc5c, Gps2, Gpsm1, Gpsm2, Gpt, Gpt2, Gpx1, Gpx4, Gramd2b, Gramd4, Grb14, Grb2, Grhpr, Gria3, Gripap1, Grk4, Grk6, Grn, Grpel2, Grsf1,
Grwd1, Gsap, Gsk3a, Gsk3b, Gskip, Gspt1, Gsr, Gsta1, Gsta2, Gsta3, Gsta4, Gstcd, Gstm1, Gstm4, Gstm5, Gstm7, Gstp1, Gstp3, Gstt2, Gstz1, Gtf2a1, Gtf2a2, Gtf2b, Gtf2e1, Gtf2e2,
Gtf2f1, Gtf2f2, Gtf2h1, Gtf2h2, Gtf2h3, Gtf2h4, Gtf2h5, Gtf2ird1, Gtf3a, Gtf3c1, Gtf3c4, Gtf3c5, Gtf3c6, Gtpbp1, Gtpbp10, Gtpbp2, Gtpbp3, Gtpbp4, Gtpbp6, Gtpbp8, Gtse1, Gucd1, Gucy2c, Guf1, Guk1,
Gusb, Gyg1, Gys1, Gzf1, H13, H2-Aa, H2-DMa, H2-K1, H2-M3, H2-Q10, H2-Q4, H2-Q6, H2-Q7, H2-T10, H2-T22, H2ac11, H2ac13, H2ac15, H2ac18, H2ac21, H2ac22, H2ac23, H2ac25, H2ac4, H2ac6,
H2ac7, H2ac8, H2ax, H2az1, H2az2, H2bc12, H2bc14, H2bc18, H2bc3, H2bc4, H2bc7, H2bc9, H3-3a, H3c1, H3c2, H4c1, H6pd, Habp2, Habp4, Hacd3, Hacl2, Hadha, Hadhb, Hagh, Hal,
Hamp, Hapln4, Harbi1, Hat1, Haus2, Haus3, Haus4, Haus5, Haus6, Haus7, Haus8, Hbp1, Hbs1l, Hcar2, Hccs, Hcfc1, Hcfc1r1, Hcfc2, Hdac1, Hdac10, Hdac4, Hdac5, Hdac6, Hdgf, Hdgfl2,
Hdhd2, Hdhd3, Hdhd5, Hdlbp, Heatr1, Heatr5b, Heatr6, Hebp1, Heca, Hectd1, Hectd2, Hectd3, Helq, Helz2, Hemk1, Hemk2, Hepacam2, Herc2, Herc3, Herc6, Herpud1, Herpud2, Hes1, Hes2, Hes6,
Hexa, Hexd, Hexim1, Hexim2, Hey2, Hfe, Hgd, Hgfac, Hgs, Hgsnat, Hhat, Hibadh, Hibch, Hic1, Hic2, Hif1a, Higd1a, Higd2a, Hikeshi, Hilpda, Hinfp, Hint1, Hint2, Hint3, Hip1,
Hipk1, Hira, Hist1h2ap, Hivep1, Hjurp, Hk1, Hk2, Hlf, Hltf, Hlx, Hmbox1, Hmces, Hmg20a, Hmg20b, Hmga1, Hmgb1, Hmgb2, Hmgcl, Hmgcr, Hmgcs1, Hmgn1, Hmgn2, Hmgn5, Hmgxb3, Hmox1,
Hnf4a, Hnrnpa0, Hnrnpa1, Hnrnpa2b1, Hnrnpa3, Hnrnpab, Hnrnpc, Hnrnpd, Hnrnpdl, Hnrnpf, Hnrnph1, Hnrnph2, Hnrnph3, Hnrnpk, Hnrnpl, Hnrnpm, Hnrnpr, Hnrnpu, Hnrnpul1, Hnrnpul2, Hoga1, Homer1, Homez, Hook2, Hook3,
Hopx, Hoxa1, Hoxa11, Hoxa2, Hoxa4, Hoxa7, Hoxa9, Hoxb6, Hoxb7, Hoxc10, Hoxc5, Hoxc6, Hoxd1, Hoxd3, Hoxd4, Hp, Hp1bp3, Hpgd, Hpn, Hps1, Hps3, Hps5, Hps6, Hpx, Hras,
Hrg, Hs1bp3, Hs2st1, Hs3st3a1, Hs3st3b1, Hs6st1, Hsbp1, Hscb, Hsd11b1, Hsd17b12, Hsd17b13, Hsd17b7, Hsd17b8, Hsd3b1, Hsd3b7, Hsdl1, Hsf1, Hsf2, Hsf4, Hsp90aa1, Hsp90ab1, Hsp90b1, Hspa13, Hspa14, Hspa4,
Hspa5, Hspa8, Hspa9, Hspb1, Hspb6, Hspb8, Hspb9, Hspbap1, Hspbp1, Hspd1, Hspe1, Hsph1, Htatsf1, Htra1, Htra2, Hus1, Huwe1, Hycc2, Hyls1, Hyou1, Hypk, Iars1, Iba57, Ibtk, Icam1,
Ice2, Icmt, Id2, Idh1, Idh2, Idh3a, Idh3g, Idi1, Idnk, Idua, Ier2, Ier3ip1, Ier5, Iffo2, Ifi204, Ifi27, Ifi35, Ifih1, Ifitm2, Ifitm3, Ifnar1, Ifngr1, Ifrd1, Ifrd2, Ift122,
Ift140, Ift172, Ift20, Ift25, Ift27, Ift38, Ift46, Ift52, Ift56, Ift57, Ift70a1, Ift70b, Ift74, Ift80, Ift88, Igbp1, Igf1, Igf2r, Igfals, Igfbp4, Igfn1, Ighmbp2, Igsf5, Igtp, Iigp1c,
Ik, Ikbip, Ikbkb, Ikbke, Ikbkg, Il15ra, Il1r1, Il1r2, Il1rap, Il1rl2, Il1rn, Il22ra1, Il3ra, Il4i1, Il4ra, Ildr2, Ilf3, Ilk, Ilrun, Immp1l, Immp2l, Immt, Imp3, Imp4, Impa2,
Impdh2, Incenp, Inf2, Ing2, Ing3, Ing4, Inhba, Inhbe, Inhca, Inip, Inmt, Ino80, Ino80b, Ino80d, Inpp4a, Inpp4b, Inpp5a, Inpp5b, Inpp5e, Inpp5k, Insc, Insig1, Insig2, Insr, Ints1,
Ints10, Ints11, Ints12, Ints2, Ints3, Ints4, Ints5, Ints6, Ints6l, Ints7, Ints8, Ints9, Intu, Invs, Ip6k1, Ip6k2, Ipo11, Ipo13, Ipo4, Ipo5, Ipo7, Ipo8, Ipo9, Ipp, Ippk,
Iqcc, Iqch, Iqck, Iqgap3, Iqsec1, Irak1, Irak2, Irak3, Irak4, Ireb2, Irf1, Irf2, Irf2bp2, Irf2bpl, Irf4, Irf6, Irf7, Irf8, Irf9, Irgm1, Irgm2, Irgq, Irs1, Irs2, Irx3,
Isca1, Isca2, Iscu, Isg20, Isg20l2, Isl2, Isoc2a, Isoc2b, Ist1, Isy1, Itfg2, Itga2b, Itga5, Itgb1, Itgb3bp, Itgb5, Itih1, Itih2, Itih3, Itpa, Itpk1, Itpkc, Itpr2, Itprid2, Itpripl1,
Itsn1, Ivd, Ivns1abp, Iws1, Izumo4, Jade1, Jade2, Jag1, Jak1, Jak2, Jak3, Jarid2, Jmjd1c, Jmjd6, Jmjd8, Josd1, Josd2, Jph1, Jpt1, Jpt2, Jtb, Junb, Jup, Kalrn, Kank1,
Kansl1, Kansl2, Kansl3, Kars1, Kat2a, Kat2b, Kat5, Kat6b, Kat7, Kat8, Katna1, Katnal1, Katnal2, Katnb1, Katnbl1, Katnip, Kazald1, Kbtbd12, Kbtbd2, Kbtbd3, Kbtbd4, Kbtbd7, Kbtbd8, Kcmf1, Kcnab3,
Kcnc3, Kcnj2, Kcnk5, Kcnk6, Kcp, Kctd10, Kctd12, Kctd15, Kctd2, Kctd5, Kctd6, Kctd7, Kctd9, Kdelr2, Kdelr3, Kdg4, Kdm1b, Kdm2b, Kdm3a, Kdm4a, Kdm4b, Kdm4c, Kdm4d, Kdm5a, Kdm6a,
Kdm7a, Kdsr, Keap1, Keg1, Khdc4, Khdrbs1, Khk, Khnyn, Khsrp, Kiaa0895, Kidins220, Kif11, Kif15, Kif16b, Kif18a, Kif1b, Kif20a, Kif20b, Kif21a, Kif24, Kif2c, Kif5c, Kifap3, Kifc1, Kifc2,
Kifc5b, Klb, Klc1, Klc4, Klf10, Klf11, Klf13, Klf15, Klf16, Klf2, Klf3, Klf7, Klf9, Klhdc10, Klhdc3, Klhdc7a, Klhdc8b, Klhl11, Klhl12, Klhl20, Klhl21, Klhl22, Klhl24, Klhl28, Klhl7,
Kmt2a, Kmt2b, Kmt2d, Kmt2e, Kmt5a, Kmt5c, Kng1, Kng2, Knop1, Kpna3, Kpna4, Kpnb1, Kptn, Kras, Krcc1, Kri1, Krr1, Krt18, Kxd1, Kyat1, Kyat3, Kynu, L2hgdh, Lactb2, Lamp1,
Lamtor1, Lamtor2, Lamtor3, Lamtor5, Lancl1, Lap3, Laptm4a, Laptm4b, Large1, Larp1b, Larp4, Larp4b, Larp7, Lars1, Lars2, Las1l, Lats2, Lbh, Lbhd1, Lbp, Lbr, Lcat, Lclat1, Lcmt1, Lcmt2,
Lcn2, Lcorl, Lcp1, Ldah, Ldb1, Ldha, Ldhd, Leap2, Lekr1, Lemd3, Leng8, Leng9, Leprot, Letm1, Letm2, Lgals3bp, Lgals8, Lgals9, Lgalsl, Lgmn, Lgr4, Lhpp, Lhx1, Lias, Lifr,
Lig1, Lig3, Lima1, Limk1, Lin52, Lin54, Lins1, Lipa, Lipe, Lipg, Lipt1, Litaf, Llph, Lman1, Lman2, Lman2l, Lmbr1, Lmbrd1, Lmcd1, Lmf1, Lmf2, Lmln, Lmna, Lmnb1, Lmnb2,
Lmo4, Lmtk2, Lnpep, Lnpk, Lnx2, Lonp1, Lonrf1, Lonrf3, Lpar1, Lpcat3, Lpin2, Lpin3, Lpp, Lrfn2, Lrg1, Lrif1, Lrig1, Lrig2, Lrig3, Lrmda, Lrp1, Lrp10, Lrp11, Lrp3, Lrp6,
Lrpprc, Lrr1, Lrrc14, Lrrc20, Lrrc24, Lrrc27, Lrrc28, Lrrc3, Lrrc39, Lrrc40, Lrrc42, Lrrc45, Lrrc46, Lrrc51, Lrrc56, Lrrc57, Lrrc58, Lrrc59, Lrrc61, Lrrc63, Lrrc73, Lrrc8a, Lrrc8b, Lrrc8d, Lrrc9,
Lrrfip1, Lrriq3, Lrtm1, Lrwd1, Lsg1, Lsm10, Lsm11, Lsm12, Lsm2, Lsm3, Lsm5, Lsm8, Lsr, Lss, Ltbr, Ltn1, LTO1, Ltv1, Luc7l, Luc7l2, Luc7l3, Luzp1, Ly6g2, Ly96, Lyar,
Lypd1, Lyplal1, Lyrm1, Lyrm4, Lyrm7, Lyset, Lysmd1, Lysmd3, Lyzl6, Lztfl1, Lztr1, M6pr, Maco1, Macrod1, Macrod2, Mad2l1, Mad2l1bp, Mad2l2, Madd, Maea, Maf, Maf1, Mafb, Maff, Mafg,
Mafk, Mageh1, Magi1, Magoh, Magohb, Magt1, Maip1, Mak, Mal2, Mamdc4, Maml1, Man1a, Man1a2, Man1b1, Man1c1, Man2c1, Manba, Manf, Maob, Map10, Map1lc3a, Map1lc3b, Map2k1, Map2k2, Map2k3,
Map2k4, Map2k6, Map2k7, Map3k1, Map3k10, Map3k11, Map3k12, Map3k14, Map3k2, Map3k20, Map3k3, Map3k4, Map3k6, Map3k7, Map3k8, Map4, Map4k1, Map4k3, Map4k5, Map7, Map9, Mapda, Mapk1, Mapk14, Mapk1ip1,
Mapk1ip1l, Mapk3, Mapk6, Mapk7, Mapk8, Mapk8ip3, Mapk9, Mapkapk2, Mapkapk3, Mapkapk5, Mapkbp1, Mapre1, Mapre2, Marchf3, Marchf5, Marchf6, Marchf7, Marchf8, Marcks, Marf1, Mark2, Mars1, Mars2, Marveld1, Marveld3,
Maskbp3, Mast2, Mastl, Mat2a, Mat2b, Matcap1, Matr3, Mavs, Max, Mbd2, Mbd3, Mbd4, Mbd5, Mbl1, Mblac2, Mbnl2, Mbtd1, Mbtps1, Mccc1, Mccc2, Mcee, Mcf2l, Mcfd2, Mcl1, Mcm10,
Mcm2, Mcm3, Mcm3ap, Mcm6, Mcm7, Mcm8, Mcmbp, Mcoln1, Mcph1, Mcrip1, Mcrip2, Mcrs1, Mctp2, Mcts1, Mcts2, Mcu, Mcur1, Mdc1, Mdh1, Mdh1b, Mdh2, Mdm2, Mdn1, Me2, Mea1,
Meak7, Mecp2, Mecr, Med1, Med13, Med14, Med17, Med18, Med20, Med21, Med24, Med25, Med26, Med27, Med28, Med29, Med31, Med6, Med7, Med9, Mef2a, Mef2d, Megf8, Megf9, Meig1,
Meiosin, Men1, Mepce, Mesd, Metap1, Metap1d, Metap2, Metrnl, Mettl13, Mettl14, Mettl15, Mettl17, Mettl21a, Mettl22, Mettl23, Mettl25, Mettl25b, Mettl27, Mettl28, Mettl3, Mettl4, Mettl5, Mettl8, Mettl9, Mex3c,
Mex3d, Mfap1a, Mfap1b, Mfap3, Mff, Mfhas1, Mfn1, Mfn2, Mfsd1, Mfsd11, Mfsd12, Mfsd2a, Mga, Mgat1, Mgat2, Mgat4b, Mgme1, Mgst1, Mia2, Mia3, Mib1, Mib2, Mical2, Micos10, Micos13,
Micu1, Mid1ip1, Mideas, Midn, Mief1, Mief2, Mien1, Mier2, Mif, Mif4gd, Miga2, Miip, Mims1, Mims2, Mindy1, Mindy2, Mink1, Mipol1, Mis12, Mis18bp1, Mitd1, Mitf, Mix23, Mknk1, Mknk2,
Mks1, Mlec, Mlf1, Mlf2, Mlh1, Mlh3, Mlkl, Mllt1, Mllt10, Mllt3, Mlph, Mlx, Mlxip, Mlxipl, Mlycd, Mmab, Mmachc, Mmadhc, Mmd, Mmgt1, Mmp19, Mmp9, Mms19, Mmut, Mnt,
Moap1, Mob1a, Mob1b, Mob2, Mob3a, Mob3c, Mob4, Mocos, Mocs1, Mocs2, Mocs3, Mogat1, Mogs, Mon2, Morc2a, Morc3, Morf4l1, Morf4l2, Morn1, Morn2, Mosmo, Mospd3, Mpc1, Mpc2, Mpdu1,
Mphosph10, Mphosph6, Mphosph8, Mphosph9, Mplkip, Mpnd, Mpp7, Mprip, Mpst, Mpv17, Mpv17l, Mpv17l2, Mpz, Mpzl1, Mpzl3, Mrap, Mre11a, Mrgbp, Mri1, Mrm1, Mrm3, Mroh1, Mrpl1, Mrpl10, Mrpl11
